# resistance to chemicals: decreased (L-dopa)

Organism: Saccharomyces cerevisiae S288C
Source: Saccharomyces Genome Database phenotype annotations

Genes whose perturbation gives this phenotype (6):
- SLG1 (Slg1p): null, classical genetics PMID:15385622
- HOG1 (mitogen-activated protein kinase HOG1): null, classical genetics PMID:15385622
- KSS1 (mitogen-activated serine/threonine-protein kinase KSS1): null, classical genetics PMID:15385622
- MID2 (Mid2p): null, classical genetics PMID:15385622
- FUS3 (mitogen-activated serine/threonine-protein kinase FUS3): null, classical genetics PMID:15385622
- SLT2 (mitogen-activated serine/threonine-protein kinase SLT2): null, classical genetics PMID:15385622

Parent terms: is a resistance to chemicals: decreased
